Organism: Gallus gallus
Source: Gene Ontology annotations
Aspect: cellular component
Evidence codes: IBA biological aspect of ancestor; IEA electronic annotation

Genes annotated directly (7):
- TGFBRAP1 (transforming growth factor beta receptor associated protein 1): part of, IBA; IEA
- VPS11: part of, IEA
- VPS16: part of, IEA
- VPS18: part of, IEA
- VPS33A: part of, IBA; IEA
- VPS33B (VPS33B late endosome and lysosome associated): part of, IBA
- VPS8: part of, IBA; IEA

GO term: CORVET complex
A multimeric protein complex that acts as an endosomal tethering complex (CORVET = class C core vacuole/endosome tethering) by cooperating with Rab GTPases to capture endosomal vesicles and trap them prior to the action of SNAREs; the complex is involved in endo-lysosomal biogenesis and required for transport between endosome and vacuole. The Saccharomyces cerevisiae complex contains Vps8p, Vps3p, Pep5p, Vps16p, Pep3p, and Vps33p.
Identifier: GO:0033263
Parent terms: is a vesicle tethering complex; part of endosome
